Organism: Homo sapiens
Source: Enrichr library ARCHS4 TFs Coexp
Set type: genes whose expression correlates most with the named gene across public RNA-seq samples
Resource: http://amp.pharm.mssm.edu/archs4

Genes (299):
SLC3A2, DMRT1, ATP23, RP11-486G15.1, MAT2A, RP11-686D22.3, RPL4, SMR3B, OPN3, ZBED3, HNRNPA1P66, DNAJC13, TASOR2, HNRNPD, THAP1, PPIAP1, GTF2A1, RAX, RP3-336K20__B.2, ZNF217, CAPN6, HCG9P5, ERLIN1, VN1R108P, MAIP1,
LCN1, BAG2, WDR74, FRG2B, GARIN5A, TPT1P1, SEPHS2, EID2, HEATR1, RYK, MTFR1, NRAS, SH2D7, ZNF132, RP11-364B14.3, RP11-147L13.7, RP11-1166P10.1, UBE2Q1, SERPINF1, RP13-638C3.6, XPOT, TWF1, RLIG1, TPBGL, FH,
IMPA1, HLTF, RBL1, IARS2, ABHD10, PELO, SIX5, SOWAHB, ANKRD50, TMEM41A, RAB3IL1, RBMX, NSA2, FAM86C2P, PHF23, COPS2, FHP1, SLC30A1, CICP13, NUP205, GABPA, IPO7, ANGPTL6, RAD21, RPL17,
HTATSF1P2, ZNF367, RPL12P35, RPL23AP78, TRIQK, RPL12, MRPL49, HSPD1, NUDT21, SLC39A14, HSPA9, RPLP0, TRAF4, UTP3, AMHR2, TDO2, CYP2T1P, SIGMAR1, TRAJ45, DCAF8L2, CTC-436P18.5, CTD-2517O10.5, TRIM50, CTD-2311A18.1, TNPO1,
DHX15, DUX4L9, PPP1R15A, GIPC1, LMAN1, WASHC5, NF1P7, PTRH2, UNC50, DPF3, GGACT, CTNNAL1, EHHADH, RPL9P8, KLHL11, DESI2, ALDH18A1, RPL7A, PVR, TSLIG3A, AZGP1P1, TECPR2, ZNF772, GATA5, SEC24A,
JAM2, PHB2, PPP1R15B, TRMT6, INTS14, KCTD10, PCNPP3, YBX1P10, PRB2, PDIA5, ACVR1B, TRIM74, HMGB3P20, NUP153, DHH, PRB3, RP11-172F4.2, ASH2L, C17orf100, OARD1, RP11-1259L22.2, PDCD6IP, RPL10A, ASS1P12, DUX4L34,
REEP6, RP11-177C12.1, RP11-141O19.1, SRP68, RPEL1, AC069368.3, ZMYM3, ERI2, RASA1, PRDX6, RP11-187C18.4, AIMP1, HOXC5, RPS7, GOLPH3, C19orf48P, RP11-235D19.4, POU5F1B, NRK, VDAC1P11, RP11-93K22.1, EXOC5, WDR3, CFI, CHAMP1,
ZNRF2, RBP4, KLHL20, SPRR2F, ETF1, GLO1, TAS2R43, IPO4, PDIA6, RCN1, MRFAP1, GALR2, PABPC1, RP11-476C8.2, SMIM13, KRT89P, MED26, RLIM, CNOT1, UBE2CP2, MBTPS2, CES5AP1, TMEM123, GSS, PIGU,
TSLIG3B, DENND10, ME1, RAD23B, RP11-307O1.1, CDC6, DOLPP1, CCS, PRH1, RRP1B, PHF13, TCEA1, FASTKD2, METAP2, TIFA, CENPVL1, ELOVL5, RHOT1, KPNB1, TRIB3, NAA50, GARS1, MTND1P15, DHX32, AARS1,
SRPK1, TRBV10-3, CTSV, SLC25A40, STATH, MALSU1, BTF3, NPM3, RP1-206D15.5, MIMS3P, WNT6, HNRNPA1P53, NADK2, RPS4Y1, RAB10, IL6STP1, KCNK15, AGPS, CTD-3145H4.1, CLUL1, SNX8, RCC1L, PRH2, SPG21, CANX,
GATM, KMT5B, POLE2, RNPEP, SRSF1, GTF2F2, HSD17B12, ANKRD17, MANF, RP11-730B22.1, DHX9P1, PTCHD3P1, SESN2, SIRT4, SIRT3, CHD8, MT1JP, TINAG, PRB4, RP5-1132H15.2, PRRC1, HDGF, REPS1, TIMM8BP2, CLTC,
DNAAF3, LHX5, ST13, FBN3, AC127070.1, DPH5, PIAS3, RPSA, CES5A, OR2L13, RPL18AP2, AC004386.4, SLC25A3, DUX4L37, PRKAR2B, RRS1, PPP4R2, SORD, GZF1, ZNF138, PRND, GPANK1, RNF139, ATF4

Set: TIGD2 human tf ARCHS4 coexpression
